microtubule depolymerization
Aspergillus nidulans FGSC A4, Gene Ontology annotations

The removal of tubulin heterodimers from one or both ends of a microtubule.

Identifier: GO:0007019
Synonyms: microtubule disassembly; microtubule shortening
Parent terms: is a microtubule polymerization or depolymerization; is a protein depolymerization; is a supramolecular fiber organization
Child terms with annotated genes: astral microtubule depolymerization (1)
Aspect: biological process
Evidence codes: IBA biological aspect of ancestor; IMP mutant phenotype

Genes annotated directly (2):
- benA: acts upstream of or within, IMP PMID:7018696
- kipB (kinesin family protein kipB): involved in, IBA | acts upstream of or within, IMP PMID:15189985

Further genes annotated to more specific terms (1):
stu1
